Organism: Homo sapiens
Source: Human Phenotype Ontology gene annotations

Genes with this phenotype in their diseases (1):
- COL7A1 (collagen type VII alpha 1 chain): Self-improving dystrophic epidermolysis bullosa (ORPHA:79411, frequent)

Further genes annotated to more specific terms (12):
- KRT6B (keratin 6B)
- TSC1 (TSC complex subunit 1)
- TSC2 (TSC complex subunit 2)
- JUP (junction plakoglobin)
- KDF1 (keratinocyte differentiation factor 1)
- KRT14 (keratin 14)
- ATP2A2 (ATPase sarcoplasmic/endoplasmic reticulum Ca2+ transporting 2)
- KRT17 (keratin 17)
- MBTPS2 (membrane bound transcription factor peptidase, site 2)
- TRPV3 (transient receptor potential cation channel subfamily V member 3)
- CARD14 (caspase recruitment domain family member 14)
- IFNG (interferon gamma)

Phenotype: Abnormal subungual morphology
A lesion located beneath a fingernail or toenail.
Identifier: HP:0009723
Synonyms: Abnormality of the subungual region
Parent terms: is a Abnormal nail morphology
Child terms with annotated genes: Subungual hyperkeratosis (8); Subungual hyperkeratotic fragments (1); Subungual fibromas (3)
